Organism: Candida parapsilosis CDC317
Source: Gene Ontology annotations
Aspect: biological process
Evidence codes: IEA electronic annotation

Genes annotated directly (3):
- DAO1 (Dao1p): acts upstream of or within, IEA
- IFG3 (Ifg3p): acts upstream of or within, IEA
- DAO2 (Dao2p): acts upstream of or within, IEA

GO term: obsolete D-amino acid metabolic process
OBSOLETE. The chemical reactions and pathways involving D-amino acids, the D-enantiomers of amino acids.
Identifier: GO:0046416
Synonyms: D-amino acid metabolism
